Organism: Homo sapiens
Source: Enrichr library BioPlex 2017
Set type: proteins that physically interact with the named protein or belong to its complex
Resource: http://bioplex.hms.harvard.edu/

Genes (37):
ADAM9 ARSK CACNA2D1 CERCAM CHST12 COL6A1 COL6A2 CTR9 DNAJB9 EDEM1 EDEM2 EOGT ERO1B FIGNL1 FRAS1 GALNS GALNT18 GASK1A GKN1 HDAC3 HECTD3 IL17RA MANBA MGAT5 N4BP2L2
NAGLU NPTX1 NRP2 POGLUT1 PPT2 RSPRY1 STS TMEM131 TMPPE TTC17 UBR5 ZZEF1

Gene list: LYZL1
